Organism: Canis lupus familiaris
Source: Gene Ontology annotations
Aspect: molecular function
Evidence codes: IEA electronic annotation

Genes annotated directly (2):
- CBS (cystathionine beta-synthase): enables, IEA
- THAP4 (THAP domain containing 4): enables, IEA

GO term: nitric oxide binding
Binding to nitric oxide (NO).
Identifier: GO:0070026
Synonyms: nitrogen monoxide binding; nitrosyl binding; NO binding
Parent terms: is a small molecule binding
